# Polymicrogyria due to TUBB2B mutation ORPHA:300573

Organism: Homo sapiens
Source: Enrichr library Orphanet Augmented 2021
Set type: genes associated with a disease
Resource: http://www.orphadata.org/

Genes (101):
- ADCYAP1R1 (ADCYAP receptor type I)
- ANK2 (ankyrin 2)
- APLP1 (amyloid beta precursor like protein 1)
- ARHGEF25 (Rho guanine nucleotide exchange factor 25)
- ASTN1 (astrotactin 1)
- ATRNL1 (attractin like 1)
- BRSK1 (BR serine/threonine kinase 1)
- BRSK2 (BR serine/threonine kinase 2)
- C2CD4C (C2 calcium dependent domain containing 4C)
- CACNG7 (calcium voltage-gated channel auxiliary subunit gamma 7)
- CAMKV (CaM kinase like vesicle associated)
- CASKIN1 (CASK interacting protein 1)
- CBARP (CACN subunit beta associated regulatory protein)
- CBLN1 (cerebellin 1 precursor)
- CDH2 (cadherin 2)
- CERS1 (ceramide synthase 1)
- CHN1 (chimerin 1)
- CLVS2 (clavesin 2)
- CNTFR (ciliary neurotrophic factor receptor)
- CRMP1 (collapsin response mediator protein 1)
- CSPG5 (chondroitin sulfate proteoglycan 5)
- CSRNP3 (cysteine and serine rich nuclear protein 3)
- DCLK1 (doublecortin like kinase 1)
- DPYSL3 (dihydropyrimidinase like 3)
- DZIP1 (DAZ interacting zinc finger protein 1)
- EFNB3 (ephrin B3)
- FAM171A2 (family with sequence similarity 171 member A2)
- FAM171B (family with sequence similarity 171 member B)
- FAM43B (family with sequence similarity 43 member B)
- FBLL1 (fibrillarin like rRNA 2'-O-methyltransferase 1)
- FNDC4 (fibronectin type III domain containing 4)
- GAL3ST3 (galactose-3-O-sulfotransferase 3)
- GAP43 (growth associated protein 43)
- GPRC5B (G protein-coupled receptor class C group 5 member B)
- ID4 (inhibitor of DNA binding 4)
- IGDCC4 (immunoglobulin superfamily DCC subclass member 4)
- IGFBPL1 (insulin like growth factor binding protein like 1)
- INA (internexin neuronal intermediate filament protein alpha)
- KCNQ2 (potassium voltage-gated channel subfamily Q member 2)
- KIAA1549L (KIAA1549 like)
- KIF1A (kinesin family member 1A)
- KIF5A (kinesin family member 5A)
- LINGO1 (leucine rich repeat and Ig domain containing 1)
- LRCH2 (leucine rich repeats and calponin homology domain containing 2)
- LRP4 (LDL receptor related protein 4)
- LRRC4B (leucine rich repeat containing 4B)
- MAGEL2 (MAGE family member L2)
- MAP1B (microtubule associated protein 1B)
- MAPK8IP1 (mitogen-activated protein kinase 8 interacting protein 1)
- MEGF10 (multiple EGF like domains 10)
- MEIS3 (Meis homeobox 3)
- MSI1 (musashi RNA binding protein 1)
- NACAD (NAC alpha domain containing)
- NCAN (neurocan)
- NDRG4 (NDRG family member 4)
- NES (nestin)
- NKAIN1 (sodium/potassium transporting ATPase interacting 1)
- NKAIN4 (sodium/potassium transporting ATPase interacting 4)
- NOL4 (nucleolar protein 4)
- NYAP1 (neuronal tyrosine phosphorylated phosphoinositide-3-kinase adaptor 1)
- PEG10 (paternally expressed 10)
- PHF21B (PHD finger protein 21B)
- PLPPR5 (phospholipid phosphatase related 5)
- PNMA8A (PNMA family member 8A)
- PURG (purine rich element binding protein G)
- RCOR2 (REST corepressor 2)
- REEP2 (receptor accessory protein 2)
- RHBDL3 (rhomboid like 3)
- RIMS4 (regulating synaptic membrane exocytosis 4)
- RND2 (Rho family GTPase 2)
- SALL1 (spalt like transcription factor 1)
- SALL2 (spalt like transcription factor 2)
- SALL3 (spalt like transcription factor 3)
- SEMA5B (semaphorin 5B)
- SEPTIN3 (septin 3)
- SLC35F1 (solute carrier family 35 member F1)
- SLC8A2 (solute carrier family 8 member A2)
- SMARCA1 (SNF2 related chromatin remodeling ATPase 1)
- SMO (smoothened, frizzled class receptor)
- SNCB (synuclein beta)
- SOX2 (SRY-box transcription factor 2)
- SPSB4 (splA/ryanodine receptor domain and SOCS box containing 4)
- SRRM3 (serine/arginine repetitive matrix 3)
- SULT4A1 (sulfotransferase family 4A member 1)
- TAGLN3 (transgelin 3)
- TCEAL7 (transcription elongation factor A like 7)
- TENM3 (teneurin transmembrane protein 3)
- TMEFF1 (transmembrane protein with EGF like and two follistatin like domains 1)
- TMEM151B (transmembrane protein 151B)
- TMEM179 (transmembrane protein 179)
- TMEM200C (transmembrane protein 200C)
- TMEM59L (transmembrane protein 59 like)
- TRO (trophinin)
- TUBB2A (tubulin beta 2A class IIa)
- TUBB2B (tubulin beta 2B class IIb)
- TUBB3 (tubulin beta 3 class III)
- UCHL1 (ubiquitin C-terminal hydrolase L1)
- VANGL2 (VANGL planar cell polarity protein 2)
- ZCCHC12 (zinc finger CCHC-type containing 12)
- ZDHHC22 (zDHHC palmitoyltransferase 22)
- ZNF423 (zinc finger protein 423)
